Maneal
Mus musculus, miEAA, miRTarBase mature

microRNAs (4):
mmu-let-7b-5p mmu-miR-136-5p mmu-miR-362-5p mmu-miR-758-3p
